Organism: Escherichia coli K-12 MG1655
Source: iModulonDB, dataset precise278
Method: independent component analysis of an RNA expression compendium
Expression variance explained: 0.05%

Member genes:
- csgG (b1037): curli secretion channel [Cell wall/membrane/envelope biogenesis]
- csgF (b1038): curli assembly component [Function unknown]
- csgE (b1039): curli transport specificity factor [Function unknown]
- csgD (b1040): DNA-binding transcriptional dual regulator CsgD [Transcription]

iModulon: curli iModulon
Function: Curli assembly
Category: Biological Enrichment
